Organism: Drosophila melanogaster
Source: Alliance of Genome Resources disease annotations
Evidence codes: IEA electronic annotation

Associated genes (2):
- nAChRalpha1 (nicotinic Acetylcholine Receptor alpha1): implicated via orthology, IEA based on CHRND (Hsa)
- nAChRbeta1 (nicotinic Acetylcholine Receptor beta1): implicated via orthology, IEA based on CHRND (Hsa), Chrnd (Mmu)

Disease: congenital myasthenic syndrome 3A
A congenital myasthenic syndrome characterized by autosomal dominant inheritance of postsynaptic neuromuscular junction defects resulting in prolonged synaptic currents and early-onset progressive muscle weakness that has material basis in heterozygous mutation in the CHRND gene on chromosome 2q37.
Identifier: DOID:0110666
Synonyms: CMS3A; congenital myasthenic syndrome 3A, slow-channel
Parent terms: is a autosomal dominant disease; is a congenital myasthenic syndrome
